# NONHSAG031602

Organism: Homo sapiens
Source: miEAA, NPInter mature

microRNAs (22):
- hsa-miR-497-3p
- hsa-miR-15b-5p
- hsa-miR-92b-3p
- hsa-miR-299-3p
- hsa-miR-613
- hsa-miR-195-3p
- hsa-miR-367-3p
- hsa-miR-503-3p
- hsa-miR-424-5p
- hsa-miR-4676-3p
- hsa-miR-455-3p
- hsa-miR-410-3p
- hsa-miR-186-3p
- hsa-miR-92a-1-5p
- hsa-miR-506-3p
- hsa-miR-363-5p
- hsa-miR-1224-3p
- hsa-miR-874-3p
- hsa-miR-379-3p
- hsa-miR-31-5p
- hsa-miR-16-1-3p
- hsa-miR-25-3p
